# pronephros development (GO:0048793)

Organism: Danio rerio
Source: FishEnrichr library GO Biological Process 2018
Set type: genes annotated to a Gene Ontology biological process

Genes (51):
aldh1a2 tbx2a cdh17 septin15 wt1b bmp4 cdx1a dcdc2b acp1 vhl slc41a1 camk2g1 cdh6 daam1a wt1a pax2a ccdc40 nphp1 yap1 cxxc5a jag2b tbx2b vegfaa nphp4 sos2
crkl dnaaf1 snap29 osr2 kirrel2 ret dis3l2 tsc1a bbs9 tbx16 sec61a1b aifm3 mecom fat1a exoc5 crb2b osr1 etv4 sec61a1a pkd2 etv5b ift81 anks6 shha ift46
nphp3
